# simazine

Organism: Homo sapiens
Source: DSigDB
Evidence: ChEMBL activity

Targets (1):
- KAT2A (lysine acetyltransferase 2A): Potency 28183.8 nM
